# acylglycerol catabolic process

Organism: Homo sapiens
Source: Harmonizome dataset GO Biological Process Annotations 2023
Set type: biological process
Association: gene-biological process associations from curated gene annotations
Measurement: association by literature curation

The chemical reactions and pathways resulting in the breakdown of acylglycerol, any mono-, di- or triester of glycerol with (one or more) fatty acids. (Gene Ontology, GO_0046464)

Genes (25):
ABHD12, ABHD12B, ABHD16A, ABHD16B, ABHD2, ABHD6, APOA2, APOA5, APOC3, CPS1, DAGLA, DAGLB, FAAH, GPIHBP1, LCP1, LIPC, LIPE, LYPLA2, MGLL, PNLIPRP2, PNPLA1, PNPLA2, PNPLA3, PNPLA4, PNPLA5

Link: http://amigo.geneontology.org/amigo/term/GO_0046464
